Hypobilirubinemia
Homo sapiens, Human Phenotype Ontology gene annotations

Concentration of bilirubin in the blood circulation below the lower limit of normal.

Identifier: HP:0033480
Parent terms: is a Abnormal circulating bilirubin concentration

Genes with this phenotype in their diseases (1):
- HMOX1 (heme oxygenase 1): Heme oxygenase-1 deficiency (ORPHA:562509, very frequent)
